Gene set: MTUS2
Species: Homo sapiens
Database: Enrichr library BioPlex 2017
Set type: proteins that physically interact with the named protein or belong to its complex
Resource: http://bioplex.hms.harvard.edu/

Genes (25):
AFDN, AP1B1, ATP11C, ATP6V0A1, ATP6V0A2, ATP6V0C, CAST, CCDC6, CCP110, CD109, DCAF10, DDX46, EIF5B, FRA10AC1, FYN, MACF1, MTDH, MTUS1, MYADM, PAG1, PAK4, RABL6, SCAF8, TMEM63B, ULBP2
